microRNA set: mir-101
Species: Rattus norvegicus
Database: miEAA, miRBase Family precursor

microRNAs (2):
rno-mir-101a, rno-mir-101b
